# Jejunoileal ulceration

Organism: Homo sapiens
Source: Human Phenotype Ontology gene annotations

Genes with this phenotype in their diseases (3):
- PI4KA (phosphatidylinositol 4-kinase alpha): Combined immunodeficiency-multiple intestinal atresia (ORPHA:436252, frequent)
- TTC7A (tetratricopeptide repeat domain 7A): Combined immunodeficiency-multiple intestinal atresia (ORPHA:436252, frequent)
- XIAP (X-linked inhibitor of apoptosis): X-linked lymphoproliferative disease due to XIAP deficiency (ORPHA:538934, frequent)

Identifier: HP:0005229
Parent terms: is a Abnormal ileum morphology; is a Abnormal jejunum morphology; is a Gastrointestinal ulcer
